Organism: Caenorhabditis elegans
Source: Alliance of Genome Resources disease annotations
Evidence codes: IEA electronic annotation

Associated genes (31):
- ppm-1.D (PPM-type phosphatase domain-containing protein): marker via orthology, IEA based on PPM1D (Hsa)
- gst-10 (Glutathione S-transferase P 10;glutathione transferase): implicated via orthology, IEA based on GSTM1 (Hsa), GSTP1 (Hsa) | marker via orthology, IEA based on Gstp1 (Rno)
- ztf-14 (C2H2-type domain-containing protein): marker via orthology, IEA based on Gli3 (Rno)
- gsk-3 (Glycogen synthase kinase-3): implicated via orthology, IEA based on Gsk3b (Rno)
- sta-1 (Signal transducer and activator of transcription 1): marker via orthology, IEA based on Stat3 (Rno)
- set-6 (Histone-lysine N-methyltransferase set-6): marker via orthology, IEA based on Suv39h1 (Rno)
- ced-3 (Cell death protein 3 subunit p17): implicated via orthology, IEA based on Casp3 (Rno), Casp8 (Rno)
- ptc-3 (Protein patched homolog 3): implicated via orthology, IEA based on PTCH1 (Hsa)
- F56A4.4 (GST N-terminal domain-containing protein): marker via orthology, IEA based on Gstp1 (Rno) | implicated via orthology, IEA based on GSTP1 (Hsa)
- gst-23 (Glutathione S-transferase): implicated via orthology, IEA based on GSTM1 (Hsa), GSTP1 (Hsa) | marker via orthology, IEA based on Gstp1 (Rno)
- F56A4.3 (GST N-terminal domain-containing protein): implicated via orthology, IEA based on GSTP1 (Hsa)
- sma-4 (Dwarfin sma-4;MH2 domain-containing protein): marker via orthology, IEA based on Smad4 (Rno)
- gst-41 (glutathione transferase): marker via orthology, IEA based on Gstp1 (Rno) | implicated via orthology, IEA based on GSTP1 (Hsa)
- grd-11 (GRounDhog (hedgehog-like family)): marker via orthology, IEA based on Shh (Rno)
- jnk-1 (Stress-activated protein kinase jnk-1): marker via orthology, IEA based on Mapk9 (Rno)
- gst-1 (Glutathione S-transferase P): marker via orthology, IEA based on Gstp1 (Rno) | implicated via orthology, IEA based on GSTP1 (Hsa)
- daf-2 (Insulin-like receptor subunit beta;Protein kinase domain-containing protein;receptor protein-tyrosine kinase): marker via orthology, IEA based on Insr (Rno)
- wrt-7 (Warthog protein 1): marker via orthology, IEA based on Shh (Rno)
- wrt-4 (Warthog protein 4 N-product): marker via orthology, IEA based on Shh (Rno)
- gst-25 (Glutathione S-transferase): implicated via orthology, IEA based on GSTP1 (Hsa) | marker via orthology, IEA based on Gstp1 (Rno)
- grd-1 (Ground-like domain-containing protein): marker via orthology, IEA based on Shh (Rno)
- grd-2 (Ground-like domain-containing protein): marker via orthology, IEA based on Shh (Rno)
- csp-3 (Non-catalytic caspase homolog csp-3): implicated via orthology, IEA based on Casp8 (Rno)
- Y45G12C.3 (GST N-terminal domain-containing protein): implicated via orthology, IEA based on GSTP1 (Hsa) | marker via orthology, IEA based on Gstp1 (Rno)
- tra-1 (Sex-determining transformer protein 1): marker via orthology, IEA based on Gli1 (Rno), Gli3 (Rno)
- acn-1 (Inactive angiotensin-converting enzyme-related protein): implicated via orthology, IEA based on Ace (Rno)
- ptc-1 (Protein patched homolog 1;SSD domain-containing protein): implicated via orthology, IEA based on PTCH1 (Hsa)
- mpk-1 (Mitogen-activated protein kinase mpk-1): implicated via orthology, IEA based on MAPK1 (Hsa), MAPK3 (Hsa)
- atm-1 (Serine/threonine-protein kinase ATM): marker via orthology, IEA based on Atm (Rno)
- sma-2 (Dwarfin sma-2;MH2 domain-containing protein): implicated via orthology, IEA based on Smad3 (Rno)
- hog-1 (HintN domain-containing protein): marker via orthology, IEA based on Shh (Rno)

Further genes annotated to more specific terms (127):
- adm-2 (Disintegrin and metalloproteinase domain-containing protein adm-2)
- bir-1 (Chromosomal passenger complex protein bir-1)
- his-16 (Histone H2A)
- cyp-29A4 (Cytochrome P450)
- cfz-2 (Frizzled-2)
- his-47 (Histone H2A)
- nhr-221 (Nuclear Hormone Receptor family)
- ced-9 (Apoptosis regulator ced-9)
- xpc-1 (XPC (Xeroderma Pigmentosum group C) DNA repair gene homolog)
- his-65 (Histone H2A)
- ensh-1 (Fibrinogen C-terminal domain-containing protein)
- cyb-2.2 (Cyclin N-terminal domain-containing protein)
- ftt-2 (14-3-3 domain-containing protein;14-3-3-like protein 2)
- nhr-93 (Nuclear Hormone Receptor family)
- hmp-1 (Alpha-catenin-like protein hmp-1;Vinculin)
- egl-17 (uncharacterized protein)
- ZK892.4 (CaiB/baiF CoA-transferase family protein ZK892.4)
- hda-6 (Histone deacetylase 6;UBP-type domain-containing protein;histone deacetylase)
- pak-1 (Serine/threonine-protein kinase pak-1)
- dlg-1 (Disks large homolog 1)
- nex-3 (Annexin)
- try-1 (Peptidase S1 domain-containing protein)
- nhr-173 (Nuclear receptor)
- zmp-5 (Peptidase metallopeptidase domain-containing protein)
- top-2 (DNA topoisomerase 2 top-2)
- csp-2 (Putative inactive caspase subunit p14)
- sek-1 (Dual specificity mitogen-activated protein kinase kinase sek-1)
- his-33 (Histone H2A)
- cyd-1 (G1/S-specific cyclin-D)
- xpf-1 (DNA repair endonuclease XPF)
- F53F1.2 (NADP-dependent oxidoreductase domain-containing protein)
- cye-1 (G1/S-specific cyclin-E)
- ercc-1 (ERCC1-like central domain-containing protein)
- polh-1 (DNA polymerase eta)
- mek-1 (Dual specificity mitogen-activated protein kinase kinase mek-1)
- his-30 (Histone H2A)
- nhr-129 (Nuclear Hormone Receptor family)
- C24A3.4 (Alpha-methylacyl-CoA racemase)
- nhr-154 (Nuclear hormone receptor family member nhr-154)
- pop-1 (Protein pop-1)
- R02F2.1 (Cyclin-like domain-containing protein)
- hmp-2 (Armadillo/beta-catenin-like repeat protein;Beta-catenin-like protein hmp-2)
- src-2 (Tyrosine protein-kinase src-2)
- skpt-1 (F-box domain-containing protein)
- src-1 (Tyrosine protein-kinase src-1)
- ver-3 (Tyrosine-protein kinase receptor ver-3)
- nhr-206 (Nuclear receptor)
- cdk-4 (Cyclin-dependent kinase 4 homolog)
- his-21 (Histone H2A)
- his-43 (Histone H2A)
- nhr-116 (Nuclear receptor)
- cri-2 (Putative metalloproteinase inhibitor tag-225)
- C01G5.5 (NADP-dependent oxidoreductase domain-containing protein)
- let-23 (Receptor tyrosine-protein kinase let-23;receptor protein-tyrosine kinase)
- kin-32 (Inactive tyrosine-protein kinase kin-32)
- brc-1 (Breast cancer type 1 susceptibility protein homolog;RING-type E3 ubiquitin transferase BRCA1)
- ver-1 (Protein ver-1)
- sfrp-1 (NTR domain-containing protein;Secreted frizzled-related protein 1;Secreted frizzled-related protein 5-like)
- xpa-1 (XPA C-terminal domain-containing protein)
- hda-1 (Histone deacetylase 1)
- cki-1 (Cyclin-dependent kinase inhibitor 1)
- let-607 (CREB-H transcription factor homolog let-607)
- nhr-136 (Nuclear hormone receptor family member nhr-136;Nuclear receptor domain-containing protein)
- nhr-207 (Nuclear receptor)
- nhr-152 (Nuclear Hormone Receptor family)
- exc-15 (NADP-dependent oxidoreductase domain-containing protein)
- dct-1 (NIP3 homolog)
- csb-1 (DNA repair and recombination protein RAD54-like)
- csp-1 (Caspase A subunit p16)
- his-35 (Histone H2A)
- lrp-2 (EGF-like domain-containing protein)
- ddb-1 (DNA damage-binding protein 1)
- his-57 (Histone H2A)
- xpb-1 (General transcription and DNA repair factor IIH helicase/translocase subunit XPB)
- nhr-168 (Nuclear Hormone Receptor family)
- his-51 (Histone H2A)
- timp-1 (NTR domain-containing protein)
- cki-2 (Cyclin-dependent kinase inhibitor domain-containing protein)
- him-10 (Kinetochore protein Nuf2 homolog)
- pkc-2 (Protein kinase C;Protein kinase C-like 2)
- lin-12 (lin-12/Notch intracellular domain)
- nhr-60 (Nuclear hormone receptor family member nhr-60)
- exo-3 (DNA-(apurinic or apyrimidinic site) endonuclease;exodeoxyribonuclease III)
- air-2 (Aurora/IPL1-related protein kinase 2)
- F59F5.3 (Protein kinase domain-containing protein)
- phb-1 (Mitochondrial prohibitin complex protein 1)
- his-3 (Histone H2A)
- his-61 (Histone H2A)
- C56G3.2 (NADP-dependent oxidoreductase domain-containing protein)
- lin-17 (Frizzled-4)
- C07D8.6 (NADP-dependent oxidoreductase domain-containing protein)
- bir-2 (Baculoviral IAP repeat-containing protein bir-2)
- mkk-4 (MAP kinase kinase mkk-4)
- cyb-2.1 (G2/mitotic-specific cyclin-B)
- xpd-1 (General transcription and DNA repair factor IIH helicase subunit XPD)
- hda-3 (Histone deacetylase)
- nhr-141 (Nuclear Hormone Receptor family)
- nhr-148 (Nuclear Hormone Receptor family)
- msh-2 (DNA mismatch repair proteins mutS family domain-containing protein)
- nhr-209 (Nuclear hormone receptor family member nhr-209)
- nhr-208 (Nuclear Hormone Receptor family)
- daf-18 (Phosphatidylinositol 3,4,5-trisphosphate 3-phosphatase and dual-specificity protein phosphatase daf-18)
- akt-1 (Serine/threonine-protein kinase akt-1)
- trt-1 (Telomerase reverse transcriptase)
- his-53 (Histone H2A)
- nhr-147 (Nuclear Hormone Receptor family)
- sek-6 (mitogen-activated protein kinase kinase)
- his-68 (Histone H2A)
- akt-2 (Serine/threonine-protein kinase akt-2)
- xpg-1 (XPG (Xeroderma Pigmentosum group G) DNA repair gene homolog)
- his-19 (Histone H2A)
- snai-1 (C2H2-type domain-containing protein)
- nhr-149 (NR LBD domain-containing protein;Nuclear Hormone Receptor family)
- mlh-1 (DNA mismatch repair protein S5 domain-containing protein)
- par-5 (14-3-3 domain-containing protein;14-3-3-like protein 1)
- hif-1 (Hypoxia-inducible factor 1;PAS domain-containing protein)
- rsp-3 (putative splicing factor, arginine/serine-rich 3)
- his-7 (Histone H2A)
- ttm-1 (Zinc transporter ttm-1)
- ver-4 (Tyrosine-protein kinase receptor ver-4)
- cyb-1 (G2/mitotic-specific cyclin-B1)
- his-12 (Histone H2A)
- K03B8.6 (uncharacterized protein)
- nhr-36 (Nuclear hormone receptor E75)
- F53H4.6 (DNA repair and recombination protein RAD54-like)
- ZC443.1 (NADP-dependent oxidoreductase domain-containing protein)
- rnt-1 (Runt-related transcription factor rnt-1)

Disease: pre-malignant neoplasm
A disease of cellular proliferation that results in abnormal growths in the body, which do not invade or destroy the surrounding tissue but, given enough time, will transform into a cancer.
Identifier: DOID:0060071
Synonyms: Precancerous Condition; precancerous conditions; Preneoplastic Condition; preneoplastic conditions
Parent terms: is a disease of cellular proliferation
Child terms with annotated genes: xeroderma pigmentosum (11); in situ carcinoma (109); Leukoplakia (24)
